# ankyrin repeat binding

Organism: Canis lupus familiaris
Source: Gene Ontology annotations
Aspect: molecular function
Evidence codes: IEA electronic annotation

Binding to an ankyrin repeat of a protein. Ankyrin repeats are tandemly repeated modules of about 33 amino acids; each repeat folds into a helix-loop-helix structure with a beta-hairpin/loop region projecting out from the helices at a 90-degree angle, and repeats stack to form an L-shaped structure.

Genes annotated directly: enables, IEA (5):
- KIF21A (kinesin family member 21A)
- CNOT12 (CCR4-NOT transcription complex subunit 12)
- HIF1AN (hypoxia inducible factor 1 subunit alpha inhibitor)
- RELA (RELA proto-oncogene, NF-kB subunit)
- TERF1 (telomeric repeat binding factor 1)

Identifier: GO:0071532
Synonyms: ANK repeat binding
Parent terms: is a protein domain specific binding
